Gene list: bicarbonate transport
Species: Homo sapiens
Database: Harmonizome dataset GO Biological Process Annotations 2023
Description: The directed movement of bicarbonate into, out of or within a cell, or between cells, by means of some agent such as a transporter or pore. (Gene Ontology, GO_0015701)
Link: http://amigo.geneontology.org/amigo/term/GO_0015701
Set type: biological process
Association: gene-biological process associations from curated gene annotations
Measurement: association by literature curation

Genes (20):
- CYB5R4 (cytochrome b5 reductase 4)
- SLC26A6 (solute carrier family 26 member 6)
- CFTR (CF transmembrane conductance regulator)
- RHAG (Rh associated glycoprotein)
- SLC4A1 (solute carrier family 4 member 1 (Diego blood group))
- SLC4A4 (solute carrier family 4 member 4)
- SLC4A3 (solute carrier family 4 member 3)
- SLC4A8 (solute carrier family 4 member 8)
- CA4 (carbonic anhydrase 4)
- CYB5R1 (cytochrome b5 reductase 1)
- SLC4A2 (solute carrier family 4 member 2)
- SLC26A7 (solute carrier family 26 member 7)
- SLC39A8 (solute carrier family 39 member 8)
- SLC4A9 (solute carrier family 4 member 9)
- SLC4A11 (solute carrier family 4 member 11)
- SLC26A5 (solute carrier family 26 member 5)
- SLC4A10 (solute carrier family 4 member 10)
- CYB5R2 (cytochrome b5 reductase 2)
- CYB5R5 (cytochrome b5 reductase 5 (putative))
- SLC4A7 (solute carrier family 4 member 7)
